Organism: Homo sapiens
Source: CellMarker 2.0
Tissue: Lung
Condition: Lung Cancer

Marker genes (8):
- CADH2: experiment (PMID 33619172)
- CDH2 (cadherin 2): experiment (PMID 33619172)
- FN1 (fibronectin 1): review (PMID 32526202)
- ITGB5 (integrin subunit beta 5): experiment (PMID 30523199)
- LEF1 (lymphoid enhancer binding factor 1): experiment (PMID 30523199)
- SNAI2 (snail family transcriptional repressor 2): review (PMID 32526202)
- VIM (vimentin): experiment (PMID 30523199); review (PMID 32526202)
- ZEB1 (zinc finger E-box binding homeobox 1): review (PMID 32526202)

Cell type: Mesenchymal cell, Lung, Lung Cancer
Cell Ontology: CL:0008019
Papers: Concurrent Single-Cell RNA and Targeted DNA Sequencing on an Automated Platform for Comeasurement of Genomic and Transcriptomic Signatures. Clinical chemistry 2019 (PMID 30523199) | Enhancer Reprogramming within Pre-existing Topologically Associated Domains Promotes TGF-尾-Induced EMT and Cancer Metastasis. Molecular therapy : the journal of the American Society of Gene Therapy 2020 (PMID 32526202) | Cell Type-specific Adaptive Signaling Responses to KRAS G13C Inhibition. Clinical cancer research : an official journal of the American Association for 2021 (PMID 33619172)
